Organism: Homo sapiens
Source: Enrichr library BioPlex 2017
Set type: proteins that physically interact with the named protein or belong to its complex
Resource: http://bioplex.hms.harvard.edu/

Genes (19):
- SUPT7L (SPT7 like, STAGA complex subunit gamma)
- TERF2 (telomeric repeat binding factor 2)
- TAF10 (TATA-box binding protein associated factor 10)
- TADA1 (transcriptional adaptor 1)
- TAF12 (TATA-box binding protein associated factor 12)
- SGF29 (SAGA complex associated factor 29)
- SUPT20H (SPT20 homolog, SAGA complex component)
- TERF2IP (TERF2 interacting protein)
- ATXN7L3 (ataxin 7 like 3)
- TADA3 (transcriptional adaptor 3)
- TAF6L (TATA-box binding protein associated factor 6 like)
- GGPS1 (geranylgeranyl diphosphate synthase 1)
- SIRT1 (sirtuin 1)
- EPN1 (epsin 1)
- TRRAP (transformation/transcription domain associated protein)
- TAF5L (TATA-box binding protein associated factor 5 like)
- TAF9B (TATA-box binding protein associated factor 9b)
- SUPT3H (SPT3 homolog, SAGA and STAGA complex component)
- TAF9 (TATA-box binding protein associated factor 9)

Gene set: TADA2B
